# common myeloid progenitor cell proliferation

Organism: Danio rerio
Source: Gene Ontology annotations
Aspect: biological process
Evidence codes: IDA direct assay; IMP mutant phenotype

The multiplication or reproduction of common myeloid progenitor cells, resulting in the expansion of a cell population. A common myeloid progenitor cell is a progenitor cell committed to the myeloid lineage.

Genes annotated directly (2):
- kdm6bb (lysine demethylase 6B b): acts upstream of or within, IMP PMID:29378332
- thpo (thrombopoietin): acts upstream of or within, IDA PMID:24869937

Identifier: GO:0035726
Parent terms: is a cell population proliferation
